Organism: Drosophila melanogaster
Source: FlyBase gene groups

Members (2):
- Cerk (Ceramide kinase)
- Mulk (Multi-substrate lipid kinase)

Gene group: Ceramide kinases (CERK)
Identifier: FBgg0000638
Parent terms: subgroup of Lipid kinases (LK)
